cerebral palsy, spastic quadriplegic, 2
Homo sapiens, GenCC gene-disease validity submissions

Identifier: MONDO:0013033

Genes (1):
- KANK1 (KN motif and ankyrin repeat domains 1): limited (autosomal dominant, Ambry Genetics); limited (unknown, Labcorp Genetics (formerly Invitae)) PMID:16301218 PMID:23454270; limited (autosomal dominant, G2P) PMID:16301218; limited (autosomal dominant, PanelApp Australia) PMID:16301218 PMID:29729439
